PMC5470963-oncotarget-08-34236-s005.xls-up Dis Vs Normal-Unnamed 13
Homo sapiens, Enrichr library Rummagene signatures

Study: PMC5470963
Set type: gene sets mined from supplementary tables of open-access papers
Resource: https://rummagene.com/

Labelled up (61):
MMP2 TGFB1 TNIK DKK2 CSNK2B PLAUR TBXT PIN1 GOPC IGF1 MAPK9 GAS1 CCN4 FRZB SFRP2 WNT7A VCL TBL1X FZD9 FZD2 TWIST1 SHISA4 TBL1Y FN1 PRKD3
PDGFD PRICKLE2 AKT1 FGF18 NRP1 SNX9 ENPP2 PRICKLE1 VEGFC PDGFRB ISLR SDC2 LRP6 SHISA2 CALD1 FST TCF4 NFKB1 CDKN2A IGF2 CUBN SFRP4 DKK3 EPHB2 FAS
ACTG1 ILK MYCBP HDAC10 TNFRSF9 CACNA2D3 VCAN RUNX2 ANTXR1 TGFB3 SIX1
